Organism: Sus scrofa
Source: Gene Ontology annotations
Aspect: biological process
Evidence codes: IEA electronic annotation; ISS sequence or structural similarity

Genes annotated directly (3):
- STX11 (syntaxin 11): involved in, IEA
- STXBP2 (syntaxin binding protein 2): involved in, IEA; ISS
- VAMP8 (vesicle associated membrane protein 8): involved in, IEA

GO term: cytotoxic T cell degranulation
The regulated exocytosis of secretory granules containing preformed mediators such as perforin and granzymes by a cytotoxic T cell.
Identifier: GO:0043316
Synonyms: cytotoxic T cell granule exocytosis; cytotoxic T lymphocyte degranulation; cytotoxic T lymphocyte granule exocytosis; cytotoxic T-cell degranulation; cytotoxic T-cell granule exocytosis; cytotoxic T-lymphocyte degranulation
Parent terms: is a leukocyte degranulation; part of T cell mediated cytotoxicity; part of T cell activation involved in immune response
